microRNA set: CD22
Species: Homo sapiens
Database: miEAA, miRTarBase mature

microRNAs (2):
hsa-miR-19a-3p, hsa-miR-335-5p
